Organism: Homo sapiens
Source: Harmonizome dataset HMDB Metabolites of Enzymes
Set type: metabolite
Association: protein-metabolite associations by manual literature curation
Measurement: association by literature curation

Genes (34):
- PNLIP (pancreatic lipase)
- SLC27A1 (solute carrier family 27 member 1)
- LIPC (lipase C, hepatic type)
- CES1 (carboxylesterase 1)
- LIPF (lipase F, gastric type)
- APOA4 (apolipoprotein A4)
- CEL (carboxyl ester lipase)
- MOGAT2 (monoacylglycerol O-acyltransferase 2)
- PNPLA4 (patatin like domain 4, phospholipase and triacylglycerol lipase)
- APOE (apolipoprotein E)
- MTTP (microsomal triglyceride transfer protein)
- PNLIPRP1 (pancreatic lipase related protein 1)
- APOA1 (apolipoprotein A1)
- LIPE (lipase E, hormone sensitive type)
- DGAT1 (diacylglycerol O-acyltransferase 1)
- APOA5 (apolipoprotein A5)
- APOC3 (apolipoprotein C3)
- LIPG (lipase G, endothelial type)
- PNLIPRP2 (pancreatic lipase related protein 2 (gene/pseudogene))
- MOGAT1 (monoacylglycerol O-acyltransferase 1)
- PNPLA3 (patatin like domain 3, 1-acylglycerol-3-phosphate O-acyltransferase)
- APOB (apolipoprotein B)
- CPT1B (carnitine palmitoyltransferase 1B)
- CD36 (CD36 molecule (CD36 blood group))
- CPT2 (carnitine palmitoyltransferase 2)
- MOGAT3 (monoacylglycerol O-acyltransferase 3)
- P4HB (prolyl 4-hydroxylase subunit beta)
- LPL (lipoprotein lipase)
- DGAT2 (diacylglycerol O-acyltransferase 2)
- LIPA (lipase A, lysosomal acid type)
- CPT1A (carnitine palmitoyltransferase 1A)
- PLB1 (phospholipase B1)
- CETP (cholesteryl ester transfer protein)
- MGLL (monoglyceride lipase)

Set: TG(18:1(11Z)/18:3(6Z,9Z,12Z)/20:3(5Z,8Z,11Z))
Link: http://www.hmdb.ca/metabolites/HMDB49411
